Factor: NFIL3 (nuclear factor, interleukin 3 regulated) (part 4 of 4)
Species: Homo sapiens
Database: GTRD 20.06
Method: at least one ChIP-seq meta-cluster of the factor in the promoter, -1000 to +100 bp from the transcription start site

Bound genes, continued:
RARB, RARS1, RASA1, RASAL2, RASAL2-AS1, RASD1, RASGRF1, RASGRF2, RASGRP1, RASIP1, RASL10B, RASSF1, RASSF1-AS1, RASSF4, RASSF5, RASSF7, RAVER2, RB1, RB1-DT, RBBP4, RBBP5, RBBP6, RBBP8, RBBP9, RBFOX2,
RBKS, RBL1, RBM14, RBM15B, RBM17, RBM18, RBM19, RBM23, RBM24, RBM25, RBM28, RBM33, RBM33-DT, RBM39, RBM45, RBM47, RBM48, RBM4B, RBM8A, RBMS1, RBMS2, RBMS3-AS3, RBMX, RBP4, RBPJ,
RBSN, RBX1, RC3H2, RCAN1, RCAN2-DT, RCAN3, RCC1, RCC1L, RCC2, RCC2-AS1, RCE1, RCL1, RCN1, RDH10, RDH11, RDM1P5, RECQL4, RECQL5, REEP5, REEP6, REG4, RELA, RELB, RELL2, RELT,
REN, REP15, REPS1, RER1, RERGL, RESF1, RETREG2, RETSAT, REV1, REV3L, REX1BD, REXO4, RFC1, RFC2, RFC3, RFC4, RFESD, RFK, RFNG, RFPL2, RFT1, RFWD3, RFX1, RFX2-AS1, RFX3,
RFX5, RFX5-AS1, RFXANK, RGL1, RGL2, RGMB, RGN, RGP1, RGPD8, RGR, RGS14, RGS20, RGS22, RGS3, RGS5, RGS6, RHBDF1, RHBDF2, RHBG, RHCE, RHEB, RHEX, RHNO1, RHOB, RHOBTB2-AS1,
RHOBTB3, RHOC, RHOF, RHOJ, RHOQ, RHOT1, RHOT2, RHPN2, RIBC1, RIC8A, RIF1, RIGI, RILP, RIMOC1, RIN1, RING1, RIOK1, RIOK2, RIOK3, RIOX1, RIOX2, RIPK2, RIPK4, RIPOR2, RLF,
RLIG1, RLIM, RMC1, RMDN1, RMDN2, RMDN3, RMI1, RMI2, RMND1, RMND5A, RMND5B, RN7SKP114, RN7SKP12, RN7SKP152, RN7SKP175, RN7SKP193, RN7SKP92, RN7SL1, RN7SL132P, RN7SL160P, RN7SL2, RN7SL211P, RN7SL218P, RN7SL244P, RN7SL3,
RN7SL310P, RN7SL336P, RN7SL346P, RN7SL363P, RN7SL382P, RN7SL429P, RN7SL444P, RN7SL45P, RN7SL494P, RN7SL521P, RN7SL605P, RN7SL621P, RN7SL69P, RN7SL708P, RN7SL736P, RN7SL741P, RN7SL832P, RN7SL850P, RNA5SP131, RNA5SP146, RNA5SP19, RNA5SP21, RNA5SP242, RNA5SP243, RNA5SP282,
RNA5SP283, RNA5SP40, RNA5SP429, RNA5SP477, RNA5SP481, RNA5SP492, RNA5SP531, RNA5SP60, RNASE11, RNASE2, RNASE3, RNASE4, RNASEH1, RNASEH1-DT, RNASEH2A, RNASEH2B, RNASET2, RND1, RND2, RND3, RNF10, RNF103, RNF103-CHMP3, RNF11, RNF111,
RNF113A, RNF114, RNF121, RNF123, RNF128, RNF13, RNF130, RNF138, RNF139, RNF139-DT, RNF14, RNF141, RNF144B, RNF145, RNF149, RNF166, RNF168, RNF185, RNF186, RNF187, RNF19A, RNF207, RNF208, RNF215, RNF216,
RNF216P1, RNF24, RNF31, RNF38, RNF39, RNF41, RNF43, RNF7, RNFT2, RNMT, RNPEPL1, RNPS1, RNU1-1, RNU1-38P, RNU1-6P, RNU1-93P, RNU11, RNU12, RNU2-11P, RNU2-17P, RNU2-2, RNU2-63P, RNU4-1, RNU4ATAC, RNU4ATAC11P,
RNU4ATAC18P, RNU5A-1, RNU5A-8P, RNU5B-1, RNU5D-1, RNU5E-1, RNU5E-4P, RNU6-1025P, RNU6-1106P, RNU6-1195P, RNU6-1276P, RNU6-1299P, RNU6-2, RNU6-218P, RNU6-237P, RNU6-313P, RNU6-316P, RNU6-317P, RNU6-323P, RNU6-384P, RNU6-433P, RNU6-559P, RNU6-563P, RNU6-599P, RNU6-60P,
RNU6-678P, RNU6-728P, RNU6-745P, RNU6-759P, RNU6-784P, RNU6-859P, RNU6-874P, RNU6-880P, RNU6-883P, RNU6-9, RNU6-927P, RNU6-992P, RNU6ATAC, RNU7-1, RNU7-183P, RNU7-195P, RNU7-27P, RNU7-70P, RNVU1-14, RNVU1-15, RNVU1-2, RNVU1-24, RNVU1-26, RNVU1-27, RNVU1-28,
RNVU1-3, RNVU1-4, RNVU1-6, RNY1, RNY1P8, RNY3, RNY3P16, RNY4, RNY4P10, RNY4P19, RO60, ROBO3, ROBO4, ROCK1P1, ROGDI, RORA, RORA-AS1, RORC, RP9, RPA3, RPAP1, RPAP2, RPE, RPF2, RPH3AL,
RPL10, RPL10A, RPL11, RPL12, RPL13A, RPL13P5, RPL14, RPL15, RPL17, RPL17-C18orf32, RPL18, RPL19, RPL21P116, RPL21P25, RPL21P42, RPL21P43, RPL22, RPL22P19, RPL23, RPL23AP21, RPL23AP42, RPL23AP7, RPL23AP82, RPL24, RPL26,
RPL26L1, RPL26L1-AS1, RPL27, RPL27A, RPL29, RPL3, RPL31, RPL32, RPL32P22, RPL32P3, RPL34, RPL34-DT, RPL34P29, RPL35A, RPL35AP17, RPL36, RPL36A, RPL36A-HNRNPH2, RPL36AL, RPL37, RPL37AP3, RPL38, RPL39, RPL4, RPL41,
RPL4P6, RPL5, RPL6, RPL7, RPL7A, RPL7L1, RPL7P44, RPL9, RPL9P12, RPL9P14, RPL9P32, RPLP0, RPLP0P2, RPLP1, RPN1, RPN2, RPP14, RPP40, RPPH1, RPRD1A, RPRD1B, RPS10, RPS10-NUDT3, RPS10P31, RPS11,
RPS13, RPS13P8, RPS14, RPS15, RPS15A, RPS17, RPS19, RPS19BP1, RPS20, RPS20P28, RPS20P29, RPS21, RPS21-DT, RPS24, RPS26, RPS27, RPS27A, RPS27P28, RPS28, RPS29, RPS2P37, RPS2P46, RPS2P6, RPS3, RPS3A,
RPS4Y1, RPS5, RPS6KA1, RPS6KA3, RPS6KB1, RPS6KB2, RPS6P17, RPS7, RPS8, RPSAP31, RPSAP54, RPSAP65, RPTOR, RPUSD2, RPUSD4, RRAGA, RRAGB, RRAGC-DT, RRAS, RRAS2, RRBP1, RREB1, RRM1, RRM2, RRN3,
RRP12, RRP15, RRP36, RRP8, RRS1, RRS1-DT, RSAD1, RSBN1, RSBN1L, RSF1, RSL24D1, RSPH3, RSPO2, RSRC1, RSRC2, RSRP1, RSU1, RTEL1, RTF2, RTKN, RTL10, RTN4, RTP3, RTTN, RUFY2,
RUFY3, RUMY1, RUNDC3A, RUSC1, RUSC2, RUSF1, RUSF1-DT, RUVBL1, RUVBL2, RWDD1, RWDD2B, RWDD3, RWDD3-DT, RXFP3, RXFP4, RXRB, RYK, S100A11, S100A16, S100A2, S100A9, S100P, S100PBP, S1PR5, SAA4,
SAAL1, SAC3D1, SACK1D, SACK1G, SACM1L, SAE1, SAFB, SAFB2, SAG, SAMD11, SAMD4A, SAMD4B, SAMD8, SANBR, SAP30BP, SAR1A, SAR1B, SARAF, SARDH, SARM1, SARS2, SART1, SASH1, SASS6, SAT1,
SAT1-DT, SATB2, SAXO1, SAXO4, SAXO5, SBDS, SBDSP1, SBF2, SBNO1, SBNO2, SC5D, SCAANT1, SCAF1, SCAF11, SCAF8, SCAMP1, SCAMP1-AS1, SCAMP3, SCAMP4, SCAMP5, SCAND1, SCAND3, SCAND3-AS1, SCAP, SCAPER,
SCARB1, SCARNA16, SCARNA2, SCAT1, SCAT8, SCD, SCFD1, SCFD2, SCG2, SCG3, SCG5, SCGB1C2, SCGB2A1, SCGB2A2, SCGB2B2, SCGN, SCIRT, SCLT1, SCLY, SCN1A, SCN4B, SCN8A, SCNN1A, SCNN1G, SCO1,
SCP2, SCPEP1, SCRIB, SCRN2, SCTR-AS1, SCUBE1, SCUBE1-AS1, SCYL3, SDAD1, SDC1, SDCBP2, SDCCAG8, SDE2, SDF4, SDHAF1, SDHAF2, SDHAF3, SDHC, SDHD, SDK1, SDR39U1, SDSL, SEC11A, SEC13, SEC14L1,
SEC14L3, SEC14L5, SEC22A, SEC22B, SEC22C, SEC23A, SEC23IP, SEC24A, SEC24B, SEC24B-AS1, SEC24D, SEC31A, SEC61A1, SEC61A2, SEC62, SECISBP2, SECISBP2L, SECTM1, SEH1L, SEL1L, SELENBP1, SELENOF, SELENOH, SELENOI, SELENOK,
SELENOM, SELENON, SELENOOLP, SELENOP, SELENOT, SEM1, SEMA3B, SEMA4B, SEMA4C, SEMA4D, SEMA6A, SEMA6A-AS1, SEMA6B, SENP1, SENP2, SENP3, SENP8, SEPHS2, SEPTIN1, SEPTIN10, SEPTIN11, SEPTIN12, SEPTIN2, SEPTIN5, SEPTIN7,
SEPTIN7-DT, SEPTIN7P1, SEPTIN7P13, SEPTIN7P2, SEPTIN7P9, SEPTIN8, SEPTIN9, SERF2, SERGEF, SERINC3, SERINC4, SERINC5, SERP1, SERPINA1, SERPINA10, SERPINA11, SERPINA12, SERPINA3, SERPINA4, SERPINA5, SERPINA6, SERPINA7, SERPINB1, SERPINB8, SERPINE1,
SERPINF1, SERPINF2, SERTAD2, SERTAD3, SERTAD3-AS1, SET, SETBP1, SETBP1-DT, SETD1A, SETD3, SETD4, SETD5, SETD9, SETDB1, SETDB2, SETX, SEZ6, SEZ6L2, SF1, SF3A1, SF3A2, SF3A3, SF3B3, SF3B4, SF3B5,
SF3B6, SFI1, SFN, SFPQ, SFT2D3, SFTPD, SFXN3, SFXN5, SGK1, SGMS1, SGO2, SGPP1, SGTA, SH2B1, SH2B3, SH2D4A, SH2D5, SH2D6, SH3BP1, SH3BP2, SH3BP4, SH3BP5L, SH3D19, SH3GL1, SH3KBP1,
SH3PXD2A, SH3PXD2B, SH3RF1, SH3RF2, SH3TC1, SH3YL1, SHANK2, SHARPIN, SHB, SHBG, SHC2, SHC4, SHCBP1, SHF, SHFL, SHH, SHKBP1, SHLD2, SHMT2, SHOC1, SHOC2, SHPK, SHQ1, SHROOM1, SIAE,
SIAH1, SIGIRR, SIK2, SIL1, SIN3A, SINHCAF, SIPA1L1, SIPA1L3, SIRAL1, SIRAL2, SIRPA, SIRT1, SIRT2, SIRT3, SIRT4, SIRT6, SIRT7, SIX1, SIX4, SKA1, SKA2, SKA3, SKAP1, SKAP2, SKIC2,
SKIC8, SKIDA1, SKIL, SKP1, SLC10A1, SLC11A1, SLC11A2, SLC12A1, SLC12A3, SLC12A4, SLC12A6, SLC13A3, SLC13A5, SLC15A2, SLC16A1, SLC16A10, SLC16A12, SLC16A13, SLC16A3, SLC16A5, SLC17A1, SLC17A2, SLC17A9, SLC18B1, SLC19A1,
SLC19A2, SLC19A3, SLC1A3, SLC1A4, SLC1A5, SLC20A1, SLC20A2, SLC22A10, SLC22A11, SLC22A23, SLC22A25, SLC22A31, SLC22A4, SLC22A7, SLC22A9, SLC23A1, SLC23A2, SLC24A1, SLC25A10, SLC25A12, SLC25A13, SLC25A14, SLC25A15, SLC25A16, SLC25A18,
SLC25A20, SLC25A25, SLC25A28, SLC25A3, SLC25A30, SLC25A32, SLC25A36, SLC25A38, SLC25A4, SLC25A44, SLC25A45, SLC25A46, SLC25A5, SLC25A5-AS1, SLC25A51, SLC26A1, SLC27A2, SLC27A5, SLC28A1, SLC2A1, SLC2A1-DT, SLC2A14, SLC2A2, SLC2A3, SLC2A4RG,
SLC2A8, SLC2A9, SLC2A9-AS1, SLC30A1, SLC30A5, SLC30A6, SLC30A6-DT, SLC30A9, SLC31A1, SLC31A2, SLC33A1, SLC33A2, SLC35A3, SLC35A5, SLC35B1, SLC35B4, SLC35C1, SLC35D1, SLC35D2, SLC35D4, SLC35E1, SLC35E3, SLC35F5, SLC36A1, SLC36A3,
SLC36A4, SLC37A4, SLC38A1, SLC38A11, SLC38A2, SLC38A4-AS1, SLC38A6, SLC38A7, SLC38A9, SLC39A1, SLC39A10, SLC39A11, SLC39A14, SLC39A3, SLC39A4, SLC39A5, SLC39A7, SLC3A2, SLC41A2, SLC41A3, SLC43A1, SLC44A1, SLC44A4, SLC45A4, SLC46A1,
SLC47A1, SLC48A1, SLC4A1AP, SLC4A2, SLC4A3, SLC4A5, SLC4A7, SLC51A, SLC51B, SLC52A2, SLC5A2, SLC5A4-AS1, SLC60A1, SLC60A2, SLC60A2-DT, SLC67A1, SLC68A1, SLC6A12, SLC6A6, SLC71A1, SLC71A2, SLC71A3P, SLC7A11, SLC7A2, SLC7A5,
SLC7A6, SLC7A7, SLC8A2, SLC9A1, SLC9A3-OT1, SLC9A5, SLC9A6, SLC9B1, SLC9D1, SLCO2A1, SLCO2B1, SLCO3A1, SLCO4A1, SLCO4A1-AS1, SLCO4C1, SLF1, SLF2, SLFN12, SLIRP, SLMAP, SLPI, SLU7, SLX4, SLX4IP, SLX9,
SMAD1, SMAD3, SMAD3-AS1, SMAD4, SMAD5, SMAD5-AS1, SMAD6, SMAD7, SMAP1, SMAP2, SMARCA1, SMARCA2, SMARCAD1, SMARCAD1-DT, SMARCAL1, SMARCC2, SMARCD2, SMARCD3, SMC1A, SMC2, SMC3, SMC4, SMC5, SMCO4, SMCR8,
SMDT1, SMG1, SMG1P3, SMG1P5, SMG5, SMG6, SMG8, SMIM12, SMIM13, SMIM14, SMIM14-DT, SMIM19, SMIM2-AS1, SMIM20, SMIM24, SMIM26, SMIM29, SMIM30, SMIM7, SMLR1, SMN2, SMNDC1, SMO, SMOX, SMPD1,
SMPD2, SMPD3, SMPD4, SMPDL3B, SMTN, SMU1, SMURF1, SMURF2, SMYD4, SMYD5, SNAI1, SNAI2, SNAI3, SNAP23, SNAP25-AS1, SNAP29, SNAP47, SNAPC1, SNAPC2, SNAPC3, SNCB, SND1, SNF8, SNHG11, SNHG16,
SNHG17, SNHG19, SNHG20, SNHG21, SNHG25, SNHG3, SNHG33, SNHG7, SNIP1, SNORA13, SNORA21, SNORA26, SNORA40C, SNORA48, SNORA50C, SNORA60, SNORA74C-1, SNORA7A, SNORD104, SNORD118, SNORD121B, SNORD12B, SNORD12C, SNORD13, SNORD15A,
SNORD1B, SNORD2, SNORD3J, SNORD43, SNORD45C, SNORD46, SNORD54, SNORD55, SNORD58B, SNORD60, SNORD84, SNRK, SNRNP200, SNRNP25, SNRNP27, SNRNP35, SNRPA, SNRPA1, SNRPA1-DT, SNRPB, SNRPB2, SNRPC, SNRPD1, SNRPD3, SNRPE,
SNRPF, SNRPF-DT, SNRPG, SNRPN, SNTA1, SNTB2, SNTG1, SNU13, SNUPN, SNURF, SNX1, SNX10, SNX12, SNX13, SNX14, SNX15, SNX17, SNX18, SNX2, SNX21, SNX25, SNX27, SNX29, SNX3, SNX30,
SNX30-DT, SNX31, SNX4, SNX5, SNX7, SNX8, SOAT2, SOCS1, SOCS2, SOCS3, SOCS3-DT, SOCS6, SOD2, SON, SORBS1, SORBS2, SORBS3, SORD, SORD2P, SORL1, SORL1-AS1, SORT1, SOS1, SOS2, SOWAHC,
SOWAHD, SOX12, SOX13, SOX14, SOX2-OT, SOX30, SOX6, SOX9-AS1, SP100, SP2, SP3, SP5, SP7, SPA17, SPACA5, SPAG1, SPAG16, SPAG4, SPAG8, SPAG9, SPART, SPAST, SPATA1, SPATA13, SPATA20,
SPATA31G1, SPATA33, SPATA7, SPATS2, SPATS2L, SPCS1, SPCS2, SPDL1, SPECC1L, SPECC1L-ADORA2A, SPEF1, SPEG, SPG21, SPHK1, SPHK2, SPIN1, SPIN2B, SPIN3, SPIRE1, SPIRE2, SPNS1, SPOCD1, SPOCK2, SPON2, SPOP,
SPOUT1, SPP1, SPPL2A, SPPL3, SPRED2, SPRING1, SPRY1, SPRY2, SPRY4, SPRYD4, SPRYD7, SPSB1, SPSB3, SPTAN1, SPTB, SPTBN1, SPTBN4, SPTLC1, SPTLC2, SPTY2D1, SQLE, SQLE-DT, SQOR, SQSTM1, SRA1,
SRARP, SRC, SRCAP, SRCIN1, SREBF1, SREBF2, SREK1, SRF, SRFBP1, SRGAP1, SRGAP2, SRGAP3, SRI, SRP14-DT, SRP54, SRP68, SRP72, SRP72P2, SRP9, SRRM1, SRRM3, SRRM5, SRRT, SRSF1, SRSF10,
SRSF11, SRSF2, SRSF3, SRSF4, SRSF5, SRSF7, SRSF9, SRXN1, SS18L1, SS18L2, SSB, SSBP1, SSBP2, SSBP3, SSC4D, SSH2, SSH3, SSNA1, SSPOP, SSR1, SSR2, SSR3, SSR4, SSRP1, SSTR3,
SSTR5, SSTR5-AS1, SSUH2, SSX2IP, ST14, ST3GAL1, ST3GAL6, ST6GAL1, ST6GALNAC2, ST6GALNAC4, ST6GALNAC6, ST7-AS1, ST7-OT4, ST7L, ST8SIA1, STAG1, STAG1-DT, STAMBP, STAP2, STAR, STARD10, STARD13, STARD3, STAT1, STAT3,
STAT4, STAT4-AS1, STAT5B, STAT6, STAU1, STAU2-AS1, STC2, STEAP1, STEAP2, STEEP1, STIL, STIM1, STIM1-AS1, STIM2, STIM2-AS1, STK10, STK11, STK11IP, STK16, STK17A, STK17B, STK25, STK3, STK32C, STK35,
STK4, STK4-DT, STK40, STMN3, STMND1, STMP1, STN1, STOML1, STOML2, STON2, STPG1, STPG3, STRA8, STRADA, STRADB, STRAP, STRBP, STRIP1, STRN4, STUB1, STUM, STX10, STX12, STX16, STX16-NPEPL1,
STX18, STX18-AS1, STX3, STX7, STX8, STXBP1, STXBP3, STXBP4, STXBP5-AS1, STYX, SUB1, SUCLA2, SUCLA2-AS1, SUCLG2, SUCLG2-DT, SUDS3, SUGCT, SUGT1, SUGT1-DT, SULF2, SULT1A2, SULT1C4, SULT1E1, SULT2A1, SULT2B1,
SULT6B1, SUMF2, SUMO1, SUMO2, SUN2, SUN3, SUPT3H, SUPT4H1, SUPT5H, SUPT7L, SUPV3L1, SUSD2, SUSD3, SVIL, SVIP, SVOP, SWAP70, SWI5, SWT1, SYBU, SYCE3, SYDE2, SYF2, SYMPK, SYN1,
SYN3, SYNE2, SYNGR1, SYNGR4, SYNJ1, SYNJ2BP, SYNJ2BP-COX16, SYNM, SYNRG, SYP, SYS1, SYS1-DBNDD2, SYT1, SYT14, SYT17, SYT7, SYT8, SYTL1, SYVN1, SZRD1, TAB1, TAB2, TAB3, TACC1, TACC2,
TACC3, TACO1, TACR1-AS1, TADA1, TADA2A, TADA3, TAF1, TAF11, TAF13, TAF15, TAF1C, TAF1D, TAF2, TAF3, TAF4, TAF5, TAF6L, TAF9, TAFA2, TAFA5, TAGLN3, TALDO1, TAMALIN, TAMM41, TANGO6,
TANK, TAOK1, TAOK3, TAP2, TAPBP, TAPBPL, TAPT1, TARS1, TARS2, TAS1R1, TAS2R19, TAS2R2, TASOR2, TAT-AS1, TATDN3, TAX1BP1, TAX1BP1-AS1, TBC1D1, TBC1D10A, TBC1D10B, TBC1D12, TBC1D13, TBC1D15, TBC1D16, TBC1D17,
TBC1D19, TBC1D2, TBC1D20, TBC1D22A, TBC1D22B, TBC1D23, TBC1D25, TBC1D2B, TBC1D31, TBC1D3P7, TBC1D4, TBC1D5, TBC1D8, TBC1D8-AS1, TBC1D9, TBC1D9-AS1, TBC1D9B, TBCB, TBCC, TBCCD1, TBCD, TBCEL, TBL1X, TBL1XR1, TBL2,
TBL3, TBP, TBPL1, TBX15, TBX3, TBX6, TCAF1, TCAM1P, TCEA1, TCEA2, TCEAL7, TCEANC, TCERG1, TCF12, TCF24, TCF3, TCF7, TCF7L1, TCF7L2, TCFL5, TCHP, TCIM, TCIRG1, TCOF1, TCP1,
TCP11L2, TCTN1, TCTN3, TDG, TDP2, TDRD10, TDRD3, TDRD7, TDRKH, TDRKH-AS1, TEAD1, TEAD3, TEAD4, TECPR2, TEF, TEFM, TEN1, TEN1-CDK3, TENM3, TENT4A, TENT4B, TENT5B, TENT5C, TEP1, TERF2,
TES, TET1, TET3, TEX10, TEX11, TEX12, TEX2, TEX22, TEX261, TEX30, TEX38, TEX48, TF, TFAM, TFB1M, TFB2M, TFCP2, TFDP1, TFDP2, TFE3, TFEB, TFF1, TFIP11, TFIP11-DT, TFPI,
TFPT, TFR2, TFRC, TGFBI, TGFBR1, TGFBR2, TGFBR3, TGIF1, TGIF2, TGILR, TGM2, TGM4, TGOLN2, THADA, THAP1, THAP10, THAP11, THAP12, THAP2, THAP4, THAP7, THAP7-AS1, THAP8, THAP9, THAP9-AS1,
THEM4, THEM6, THNSL1, THOC1, THOC2, THOC3, THOC5, THOC7, THRAP3, THRB, THSD4, THUMPD1, THUMPD2, TIAL1, TICRR, TIGD1, TIGD2, TIGD4, TIGD5, TIGD6, TIMCC, TIMM10, TIMM10B, TIMM13, TIMM17A,
TIMM22, TIMM23, TIMM23B, TIMM29, TIMM44, TIMM50, TIMM8B, TIMM9, TIMP3, TINAG, TINAGL1, TIPARP, TIPIN, TIPRL, TIRAP, TJAP1, TJP1, TJP2, TJP3, TK1, TK2, TKT, TLCD3B, TLE1, TLE1-DT,
TLE3, TLE4, TLE6, TLK1, TLL2, TLN1, TLN2, TLNRD1, TLR3, TLR5, TM2D2, TM2D3, TM4SF1, TM4SF1-AS1, TM4SF4, TM4SF5, TM7SF2, TM7SF3, TM9SF1, TM9SF2, TM9SF3, TM9SF4, TMA16, TMBIM1, TMBIM4,
TMBIM6, TMC4, TMC6, TMC7, TMC8, TMCC1, TMCC1-DT, TMCC2, TMCC3, TMCO1, TMCO2, TMCO6, TMED1, TMED10, TMED2, TMED4, TMED6, TMED7, TMED7-TICAM2, TMEM100, TMEM101, TMEM102, TMEM106B, TMEM108, TMEM114,
TMEM115, TMEM123, TMEM126A, TMEM126B, TMEM127, TMEM128, TMEM129, TMEM134, TMEM135, TMEM138, TMEM139, TMEM140, TMEM143, TMEM144, TMEM14B, TMEM14B-DT, TMEM14C, TMEM150A, TMEM150B, TMEM154, TMEM167B, TMEM169, TMEM170A, TMEM170B, TMEM175,
TMEM177, TMEM18, TMEM181, TMEM183A, TMEM184A, TMEM185B, TMEM186, TMEM191A, TMEM191C, TMEM192, TMEM198, TMEM198B, TMEM203, TMEM208, TMEM209, TMEM212, TMEM214, TMEM215, TMEM217, TMEM220, TMEM222, TMEM230, TMEM232, TMEM242, TMEM245,
TMEM248, TMEM25, TMEM250, TMEM253, TMEM256, TMEM259, TMEM263, TMEM268, TMEM272, TMEM33, TMEM35B, TMEM37, TMEM38A, TMEM39A, TMEM41A, TMEM41B, TMEM43, TMEM44, TMEM45A, TMEM45B, TMEM50A, TMEM50B, TMEM51, TMEM51-AS1, TMEM69,
TMEM70, TMEM72, TMEM79, TMEM80, TMEM82, TMEM86B, TMEM8B, TMEM9, TMEM94, TMEM97P1, TMEM98, TMEM9B, TMF1, TMIGD3, TMPO-AS1, TMPOP2, TMPRSS3, TMPRSS4, TMPRSS6, TMPRSS9, TMT1A, TMT1B, TMTC2, TMTC3, TMTC4,
TMUB2, TMX3, TMX4, TNFAIP1, TNFAIP2, TNFAIP3, TNFRSF10B, TNFRSF10C, TNFRSF10D, TNFRSF14, TNFRSF19, TNFRSF1A, TNFRSF21, TNFSF13, TNFSF4, TNIP1, TNK1, TNK2, TNNT1, TNPO1, TNPO2, TNRC18, TNRC6A, TNRC6B, TNRC6C,
TNRC6C-AS1, TNS1, TNS2, TNS3, TNS4, TOB2, TOGARAM1, TOGARAM2, TOLLIP, TOLLIP-DT, TOM1, TOM1L2, TOMM20, TOMM22, TOMM34, TOMM40, TOMM40L, TOMM5, TOMM6, TOMM7, TOP1, TOP1MT, TOP3A, TOP3B, TOPBP1,
TOPORS, TOR1A, TOR1AIP1, TOR1AIP2, TOR2A, TOR4A, TOX3, TOX4, TP53, TP53I3, TP53INP2, TP53RK, TPD52L1, TPD52L2, TPGS1, TPGS2, TPH2, TPI1, TPK1, TPM3, TPM4, TPRA1, TPRG1L, TPRKB, TPRN,
TPST1, TPT1, TPT1P3, TRA2A, TRA2B, TRADD, TRAF2, TRAF3IP2-AS1, TRAF7, TRAIP, TRAK1, TRAK2, TRAM1, TRAM2, TRAM2-AS1, TRAPPC1, TRAPPC10, TRAPPC11, TRAPPC12, TRAPPC14, TRAPPC2B, TRAPPC4, TRAPPC5, TRAPPC6B, TRAPPC9,
TRAV2, TRAV40, TRAV41, TRBV14, TRBV20-1, TRBV8-1, TRCR1, TREML1, TREX1, TREX2, TRGV1, TRGV7, TRIAP1, TRIB1, TRIB3, TRIM13, TRIM15, TRIM17, TRIM23, TRIM24, TRIM26, TRIM29, TRIM3, TRIM31, TRIM32,
TRIM33, TRIM34, TRIM35, TRIM37, TRIM39, TRIM41, TRIM44, TRIM46, TRIM47, TRIM50, TRIM52, TRIM56, TRIM69, TRIM74, TRIM8, TRIM80P, TRIO, TRIP10, TRIP11, TRIP12, TRIP4, TRIR, TRMT1, TRMT10A, TRMT10B,
TRMT10C, TRMT11, TRMT112, TRMT13, TRMT1L, TRMT2A, TRMT44, TRMT5, TRMT6, TRMT61A, TRMT61B, TRMU, TRNP1, TRPC1, TRPC4AP, TRPC6P1, TRPC7, TRPM4, TRPV2, TRPV3, TRUB1, TRUB2, TSACC, TSC2, TSC22D1,
TSEN15, TSEN54, TSFM, TSGA10, TSHZ1, TSKU, TSKU-AS1, TSLIG1, TSLIG3B, TSLIG3C, TSN, TSNAXIP1, TSPAN1, TSPAN10, TSPAN13, TSPAN31, TSPAN33, TSPAN4, TSPAN8, TSPEAR-AS1, TSPYL1, TSPYL2, TSPYL4, TSR2, TSR3,
TSSC4, TSSK3, TST, TSTD2, TSTD3, TTC1, TTC13, TTC14, TTC14-DT, TTC17, TTC19, TTC21B, TTC23, TTC23L, TTC27, TTC28, TTC3, TTC32, TTC33, TTC36-AS1, TTC38, TTC39A, TTC39B, TTC39C, TTC41P,
TTC5, TTC6, TTC7A, TTI2, TTK, TTL, TTLL1, TTLL11, TTLL12, TTLL4, TTLL6, TTR, TTTY14, TTYH1, TUBA1C, TUBA3FP, TUBA4A, TUBA8, TUBB2A, TUBB2B, TUBB3, TUBB4B, TUBGCP3, TUBGCP6, TUFM,
TUFT1, TULP3, TUT1, TVP23B, TVP23C, TVP23C-CDRT4, TWF2-DT, TWNK, TXNDC11, TXNDC12, TXNDC16, TXNDC9, TXNIP, TXNRD1, TXNRD2, TYMS, TYRO3, TYSND1, TYW1, TYW3, TZMP1, U2AF1, U2AF1L4, U2AF2, U2SURP,
U2SURP-AS1, U47924.2, U8, U91324.1, UAP1, UBA1, UBA2, UBA3, UBA5, UBA52, UBA6, UBA6-DT, UBALD1, UBALD2, UBAP1, UBAP2, UBAP2L, UBASH3B, UBB, UBC, UBE2A, UBE2B, UBE2D1, UBE2D2, UBE2D3,
UBE2E3, UBE2F, UBE2F-SCLY, UBE2G1, UBE2G2, UBE2H, UBE2J1, UBE2J2, UBE2K, UBE2L3, UBE2L5, UBE2N, UBE2O, UBE2Q1, UBE2Q2P1, UBE2Q2P13, UBE2Q2P6, UBE2S, UBE2V1, UBE2V1P4, UBE2V2, UBE2Z, UBE3B, UBE4A, UBFD1,
UBL3, UBL5, UBL7, UBL7-DT, UBLCP1, UBOX5, UBP1, UBR1, UBR2, UBR4, UBR5, UBTD2, UBTF, UBXN1, UBXN2A, UBXN2B, UBXN4, UBXN6, UBXN7, UCHL3, UCHL5, UCN2, UEVLD, UGDH, UGDH-AS1,
UGGT1, UGT1A1, UGT2A2, UGT2A3, UGT2B10, UGT2B11, UGT2B11-AS1, UGT2B15, UGT2B4, UGT2B7, UHRF1, UHRF2, UICLM, ULK4, UMAD1, UMODL1, UMPS, UNC13A, UNC45A, UNC50, UNC5B, UNC80, UNC93A, UNC93B1, UPP2,
UPP2-IT1, UQCC1, UQCC4, UQCC5, UQCC6, UQCR11, UQCRB, UQCRQ, URAHP, URB1, URGCP, UROD, USF2, USH1G, USHBP1, USO1, USP10, USP11, USP14, USP16, USP18, USP19, USP2, USP2-AS1, USP22,
USP24, USP25, USP28, USP3, USP3-AS1, USP30, USP31, USP32, USP34, USP34-DT, USP35, USP36, USP37, USP38, USP39, USP40, USP43, USP48, USP53, USP54, USP7, USP9X, USPL1, UTP11, UTP14A,
UTP18, UTP23, UTP25, UTP3, UTP4, UTP6, UTRN, UTS2B, UVRAG, UXT, VAMP1, VAMP8, VAPA, VARS1, VARS2, VASH2, VASP, VAT1, VAV3, VCAN, VCF1, VCP, VCPIP1, VCPKMT, VDAC1,
VEGFA, VEGFB, VEGFD, VEZT, VGF, VGLL4, VIL1, VILL, VIRMA, VIRMA-DT, VKORC1, VMA12, VMP1, VN1R13P, VNN3P, VOPP1, VPS13A-AS1, VPS13C, VPS13D, VPS16, VPS18, VPS25, VPS26C, VPS28, VPS29,
VPS33A, VPS33B, VPS33B-DT, VPS35, VPS35L, VPS36, VPS37A, VPS37B, VPS37D, VPS39, VPS41, VPS45, VPS4A, VPS50, VPS51, VPS53, VPS72, VPS9D1, VRK1, VRK3, VRTN, VSIG10, VSNL1, VTA1, VTI1B,
VTN, VTRNA1-1, VTRNA1-2, VTRNA1-3, VWA3A, VWA7, VWA8, VWA8-AS1, VXN, WAC, WAPL, WAPL-DT, WARS1, WAS, WASF1, WASF2, WASHC2A, WASHC2C, WASHC2FP, WASHC4, WASHC5, WBP1, WBP2, WBP4, WDFY1,
WDHD1, WDPCP, WDR11, WDR11-DT, WDR13, WDR18, WDR19, WDR20, WDR24, WDR25, WDR26, WDR27, WDR31, WDR33, WDR36, WDR38, WDR4, WDR43, WDR45, WDR45B, WDR46, WDR48, WDR53, WDR55, WDR59,
WDR6, WDR62, WDR7, WDR70, WDR73, WDR74, WDR77, WDR81, WDR82, WDR86-AS1, WDR87, WDR89, WDR90, WDR93, WDSUB1, WEE1, WEE2-AS1, WFDC3, WFS1, WHAMM, WHR1, WHRN, WIPI1, WIZ, WNK1,
WNK4, WNT2B, WRAP53, WSB1, WSB2, WTAP, WTIP, WWC1, WWC2, WWC3, WWOX, WWP1, WWP1-AS1, WWTR1, WWTR1-AS1, XBP1, XKR4-AS1, XKR9, XPC, XPNPEP1, XPO1, XPO6, XPO7, XPOT, XPOTP1,
XRCC2, XRCC5, XRN1, XRN2, XRRA1, XTBD1, XXYLT1, XYLB, YAE1, YAE1-DT, YAF2, YAP1, YARS1, YARS2, YBEY, YBX3, YIF1B, YIPF2, YIPF4, YJU2, YJU2B, YKT6, YME1L1, YOD1, YPEL1,
YPEL2, YPEL3, YPEL3-DT, YPEL5, YRDCP1, YTHDC1, YTHDC2, YTHDF1, YTHDF3, YWHAB, YWHAE, YWHAEP7, YWHAG, YWHAH, YWHAQ, YWHAZ, Y_RNA, Z82214.1, Z82244.2, Z93241.1, Z93930.2, Z93930.3, Z97192.1, Z97653.1, Z99572.1,
ZBBX, ZBED3, ZBED3-AS1, ZBED4, ZBED5, ZBED6, ZBED8L, ZBTB10, ZBTB11, ZBTB12, ZBTB14, ZBTB2, ZBTB20, ZBTB24, ZBTB34, ZBTB35, ZBTB37, ZBTB38, ZBTB4, ZBTB40, ZBTB41, ZBTB42, ZBTB43, ZBTB44, ZBTB45,
ZBTB7A, ZBTB7C, ZBTB9, ZC3H10, ZC3H11A, ZC3H12A, ZC3H12C, ZC3H13, ZC3H15, ZC3H3, ZC3H4, ZC3H7A, ZC3H7B, ZC3HAV1, ZC3HC1, ZCCHC10, ZCCHC2, ZCCHC4, ZCCHC7, ZCCHC8, ZCCHC9, ZCWPW1, ZCWPW2, ZDHHC11, ZDHHC14,
ZDHHC18, ZDHHC4, ZDHHC5, ZDHHC7, ZDHHC8BP, ZEB1, ZEB1-AS1, ZER1, ZFAND1, ZFAND2A, ZFAND2A-DT, ZFAND2B, ZFAND4, ZFAND5, ZFAS1, ZFC3H1, ZFHX2, ZFP14, ZFP30, ZFP36, ZFP36L2, ZFP37, ZFP69B, ZFP82, ZFP90,
ZFPL1, ZFR2, ZFX, ZFYVE1, ZFYVE19, ZFYVE27, ZFYVE28, ZFYVE9, ZGPAT, ZGRF1, ZHX1, ZHX1-C8orf76, ZHX2, ZHX3, ZIM2, ZKSCAN1, ZKSCAN2, ZKSCAN3, ZKSCAN4, ZKSCAN5, ZKSCAN8, ZMAT1, ZMAT3, ZMIZ1, ZMIZ1-AS1,
ZMPSTE24, ZMYND11, ZMYND12, ZMYND8, ZNF101, ZNF106, ZNF112, ZNF142, ZNF143, ZNF143-AS1, ZNF146, ZNF148, ZNF155, ZNF165, ZNF169, ZNF174, ZNF175, ZNF181, ZNF182, ZNF184, ZNF19, ZNF2, ZNF20, ZNF200, ZNF202,
ZNF205, ZNF207, ZNF211, ZNF212, ZNF213, ZNF213-AS1, ZNF217, ZNF219, ZNF221, ZNF223, ZNF224, ZNF23, ZNF24, ZNF248, ZNF250, ZNF251, ZNF252P, ZNF256, ZNF26, ZNF263, ZNF266, ZNF268, ZNF271P, ZNF276, ZNF280C,
ZNF280D, ZNF281, ZNF282, ZNF283, ZNF286A, ZNF286B, ZNF292, ZNF296, ZNF3, ZNF304, ZNF318, ZNF321P, ZNF329, ZNF331, ZNF337, ZNF337-AS1, ZNF33B, ZNF34, ZNF341, ZNF341-AS1, ZNF343, ZNF350, ZNF354A, ZNF367, ZNF37A,
ZNF383, ZNF384, ZNF385A, ZNF385C, ZNF391, ZNF394, ZNF395, ZNF397, ZNF398, ZNF410, ZNF416, ZNF417, ZNF419, ZNF425, ZNF426, ZNF426-DT, ZNF43, ZNF432, ZNF436, ZNF436-AS1, ZNF439, ZNF443, ZNF444, ZNF445, ZNF451,
ZNF460, ZNF461, ZNF473, ZNF48, ZNF484, ZNF486, ZNF490, ZNF491, ZNF500, ZNF501, ZNF503, ZNF510, ZNF512B, ZNF514, ZNF516, ZNF516-AS1, ZNF518A, ZNF519, ZNF521, ZNF524, ZNF526, ZNF527, ZNF529, ZNF532, ZNF540,
ZNF543, ZNF546, ZNF547, ZNF548, ZNF549, ZNF550, ZNF552, ZNF554, ZNF562, ZNF564, ZNF565, ZNF566, ZNF567, ZNF56P, ZNF571, ZNF572, ZNF576, ZNF579, ZNF580, ZNF581, ZNF584, ZNF585A, ZNF585B, ZNF587, ZNF587B,
ZNF589, ZNF593, ZNF594, ZNF594-DT, ZNF596, ZNF599, ZNF600, ZNF606-AS1, ZNF608, ZNF609, ZNF611, ZNF615, ZNF620, ZNF623, ZNF625, ZNF626, ZNF627, ZNF629, ZNF638, ZNF641, ZNF644, ZNF646, ZNF649, ZNF658, ZNF664,
ZNF668, ZNF669, ZNF670, ZNF670-ZNF695, ZNF674, ZNF674-AS1, ZNF687, ZNF689, ZNF69, ZNF695, ZNF696, ZNF7, ZNF703, ZNF706, ZNF711, ZNF713, ZNF721, ZNF724, ZNF740, ZNF746, ZNF747, ZNF747-DT, ZNF749, ZNF75A, ZNF76,
ZNF766, ZNF767P, ZNF775, ZNF778, ZNF778-DT, ZNF781, ZNF782, ZNF783, ZNF786, ZNF787, ZNF791, ZNF792, ZNF799, ZNF805, ZNF808, ZNF81, ZNF821, ZNF823, ZNF827, ZNF839, ZNF84, ZNF84-DT, ZNF841, ZNF843, ZNF850,
ZNF850-DT, ZNF862, ZNF878, ZNF879, ZNF888, ZNF892, ZNF91, ZNFX1, ZNG1A, ZNG1B, ZNG1E, ZNG1F, ZNHIT1, ZNHIT2, ZNHIT3, ZNHIT6, ZNRD2, ZNRF1, ZNRF2, ZNRF3, ZNRF3-AS1, ZP1, ZPR1, ZRANB3, ZSCAN12,
ZSCAN16, ZSCAN16-AS1, ZSCAN20, ZSCAN22, ZSCAN25, ZSCAN26, ZSCAN29, ZSCAN30, ZSCAN31, ZSCAN32, ZSCAN5A, ZSCAN5A-AS1, ZSCAN9, ZSWIM7, ZSWIM9, ZWILCH, ZYX, ZZEF1
